Relations of Homo sapiens RIPK1 in curated interaction databases, through Pathway Commons

RIPK1 interacts with ABCE1 (IntAct/BioGRID) [PMID 31980649]; ABTB2 (BioGRID) [PMID 33961781]; ACTG1 (IntAct) [PMID 14743216]; ALDH1L2 (BioGRID) [PMID 35831314]; ANGPTL8 (BioGRID) [PMID 29255244]; ANKRD13A (BioGRID) [PMID 34839354]; ANXA1 (IntAct/BioGRID) [PMID 21383699, 29021293]; AP1M2 (BioGRID) [PMID 26186194, 33961781]; ARGLU1 (IntAct/BioGRID) [PMID 31980649]; ATG5 (BioGRID) [PMID 23744296]; ATG7 (IntAct/BioGRID) [PMID 28514442, 33961781]; B4GALT2 (BioGRID) [PMID 33961781]; BAG2 (IntAct/BioGRID) [PMID 31980649]; BIRC2 (IntAct/BioGRID/HPRD) [PMID 12887920, 18570872, 19854138, 21113135, 21931591, 23972990 and 8 more]; BIRC3 (IntAct/BioGRID/HPRD) [PMID 12887920, 16547522, 18570872, 21113135, 21931591, 23972990 and 4 more]; BRDT (BioGRID) [PMID 30554943]; CACYBP (IntAct/BioGRID) [PMID 32707033]; CAD (IntAct) [PMID 14743216]; CARD6 (IntAct/DIP) [PMID 16418290]; CASP10 (IntAct/BioGRID) [PMID 11002417, 12884866]; CASP8 (IntAct/DIP/BioGRID/HPRD) [PMID 11002417, 12884866, 12887920, 17047155, 18485876, 18570872 and 40 more]; CBL (BioGRID) [PMID 29891719]; CBX5 (IntAct/BioGRID) [PMID 32707033]; CCAR2 (IntAct/BioGRID) [PMID 31980649]; CCDC50 (IntAct/BioGRID/HPRD) [PMID 1802935, 18029035].
RIPK1 interacts with CCNF (BioGRID) [PMID 36114006]; CDC37 (IntAct) [PMID 25036637]; CDC42BPB (IntAct/BioGRID) [PMID 20936779]; CFAP184 (BioGRID) [PMID 33961781]; CFLAR (IntAct/BioGRID/HPRD) [PMID 10837247, 11002417, 17047155, 21737330, 26972597]; CFTR (IntAct) [PMID 36012204]; CHUK (BioGRID) [PMID 10980203, 29955050]; CIT (BioGRID) [PMID 31586073]; CLIP3 (BioGRID) [PMID 22297296]; CNOT10 (BioGRID) [PMID 33961781]; COX5A (BioGRID) [PMID 29955050]; CRADD (BioGRID/HPRD) [PMID 8985253, 9044836]; CSNK1A1 (IntAct) [PMID 18067272]; CSNK2A1 (IntAct/BioGRID) [PMID 31980649]; CSNK2A3 (IntAct/BioGRID) [PMID 31980649]; CUL4A (BioGRID) [PMID 35831314]; CYLD (BioGRID) [PMID 17981138, 21408173, 22848449, 28900035, 33654169]; D2HGDH (BioGRID) [PMID 33961781]; DAB2IP (BioGRID) [PMID 15310755, 17389591]; DAXX (IntAct) [PMID 23260419]; DCTN3 (BioGRID) [PMID 33961781]; DDR1 (BioGRID) [PMID 35831314]; DHFR (BioGRID) [PMID 33961781]; DNAJA1 (IntAct) [PMID 14743216]; DNAJA3 (BioGRID) [PMID 36736316].
RIPK1 interacts with DUSP16 (BioGRID) [PMID 33961781]; EEF1AKMT3 (BioGRID) [PMID 33961781]; EGFR (BioGRID/HPRD) [PMID 11116146]; EGLN3 (BioGRID) [PMID 26612615, 26972000]; ERN1 (BioGRID) [PMID 25476903]; FADD (IntAct/DIP/BioGRID/HPRD) [PMID 11002422, 11854271, 19060883, 19373245, 19524513, 21052097 and 27 more]; FAS (IntAct/DIP/BioGRID/HPRD) [PMID 7538908]; FGL1 (BioGRID) [PMID 26186194, 33961781]; GPX7 (IntAct/BioGRID) [PMID 28514442, 33961781]; H1-6 (IntAct/BioGRID) [PMID 32707033]; H2AZ1 (IntAct/BioGRID) [PMID 32707033]; HERC2 (BioGRID) [PMID 26186194]; HERC2P9 (BioGRID) [PMID 33961781]; HNRNPR (IntAct/BioGRID) [PMID 31980649]; HSCB (IntAct/BioGRID) [PMID 28380382]; HSP90AA1 (IntAct/BioGRID/HPRD) [PMID 10744744, 14743216, 16968706, 22939624]; HSP90AB1 (IntAct) [PMID 14743216, 22939624]; HSPA1A (BioGRID) [PMID 33961781]; HSPA1B (BioGRID) [PMID 33961781]; HSPA1L (IntAct) [PMID 14743216]; HSPA5 (IntAct) [PMID 14743216]; HSPA7 (BioGRID) [PMID 33961781]; HSPA8 (IntAct) [PMID 14743216]; HSPA9 (IntAct) [PMID 14743216]; HSPB1 (IntAct/BioGRID) [PMID 31980649].
RIPK1 interacts with HSPB8 (BioGRID) [PMID 33961781]; IKBKB (BioGRID) [PMID 10980203, 21606198, 35831314]; IKBKE (BioGRID) [PMID 30420664]; IKBKG (IntAct/BioGRID/HPRD) [PMID 10755617, 10880512, 11262391, 14653779, 16543241, 16547522 and 22 more]; INF2 (BioGRID) [PMID 33961781]; ITCH (BioGRID/HPRD) [PMID 19131965]; ITGB1 (BioGRID) [PMID 35831314]; ITGB4 (BioGRID) [PMID 35831314]; KHDRBS1 (BioGRID) [PMID 21620750]; KRT2 (BioGRID) [PMID 33961781]; LRRK2 (IntAct/BioGRID) [PMID 19176810]; LTA (IntAct) [PMID 23815148]; MAP3K14 (BioGRID/HPRD) [PMID 11116146, 35165513]; MAP3K3 (BioGRID/HPRD) [PMID 11429546, 14585994]; MAP3K7 (BioGRID/HPRD) [PMID 16543241, 18570872, 21606198, 24434549, 35831314]; MAP3K8 (BioGRID/HPRD) [PMID 16291755]; MAPK8 (HPRD) [PMID 15199146]; MIB2 (IntAct/BioGRID) [PMID 32707033, 33469115]; MLF1 (IntAct/BioGRID) [PMID 26186194, 28514442, 33961781]; MLKL (BioGRID) [PMID 27560715]; MRPS17 (IntAct/BioGRID) [PMID 31980649]; MRPS6 (IntAct/BioGRID) [PMID 31980649]; MTDH (BioGRID) [PMID 22199357]; NBR1 (IntAct/BioGRID) [PMID 32707033]; NFKB1 (HPRD) [PMID 16291755].
RIPK1 interacts with NFKBIA (IntAct) [PMID 16291755]; NHLRC2 (BioGRID) [PMID 30397336]; NOD2 (BioGRID) [PMID 22607974]; NPM1 (BioGRID) [PMID 35370472]; NPRL2 (BioGRID) [PMID 33961781]; NT5DC3 (BioGRID) [PMID 35831314]; NTAN1 (IntAct/BioGRID) [PMID 26186194, 28514442, 33961781]; NUMBL (BioGRID) [PMID 21988832]; OPTN (BioGRID) [PMID 17702576, 21408173, 22675546, 27552911]; OTUD1 (BioGRID) [PMID 23827681, 34876703]; P4HB (IntAct/BioGRID) [PMID 31980649]; PARP1 (BioGRID) [PMID 35013556]; PELI1 (BioGRID) [PMID 19734906, 33052227]; PGAM5 (IntAct) [PMID 22265414]; PHLDA1 (IntAct/BioGRID) [PMID 31980649]; PIDD1 (IntAct/BioGRID) [PMID 16360037, 17159900, 22854598]; PML (BioGRID) [PMID 35370472]; PRKCZ (BioGRID) [PMID 32354117]; PRKN (BioGRID) [PMID 29955050, 35256949]; PRMT1 (IntAct/BioGRID) [PMID 31980649]; PSG11 (BioGRID) [PMID 33961781]; PSMA5 (IntAct/BioGRID) [PMID 32707033]; PSMB4 (IntAct/BioGRID) [PMID 32707033]; PTK2 (BIND/HPRD) [PMID 12748169, 15121855, 17197095]; PYCARD (IntAct/BioGRID) [PMID 25402006].
RIPK1 interacts with QKI (BioGRID) [PMID 33961781]; RAPGEF5 (BioGRID) [PMID 33961781]; RARA (BioGRID) [PMID 35370472]; RBCK1 (DIP/BioGRID) [PMID 17449468, 23955153, 29955050, 35831314]; RCCD1 (BioGRID) [PMID 33961781]; RCN2 (IntAct) [PMID 14743216]; RFFL (BioGRID) [PMID 18450452]; RIPK2 (BioGRID) [PMID 22607974]; RIPK3 (IntAct/BioGRID/HPRD) [PMID 10339433, 19524512, 19524513, 21903422, 22265413, 22265414 and 17 more]; RNF11 (BioGRID/HPRD) [PMID 19131965]; RNF216 (BioGRID/HPRD) [PMID 11854271, 16968706, 27995769]; RNF31 (DIP/BioGRID) [PMID 23955153, 26670046, 29955050]; RNMT (BioGRID) [PMID 35831314]; RP9 (IntAct/BioGRID) [PMID 31980649]; RPA1 (BioGRID) [PMID 34140406]; RPL23 (IntAct) [PMID 14743216]; RPS21 (IntAct/BioGRID) [PMID 31980649]; RPS27A (IntAct/DIP/BioGRID) [PMID 20577214, 31980649]; RPSA (IntAct/BioGRID) [PMID 31980649]; RTL10 (BioGRID) [PMID 33961781]; RUVBL1 (IntAct) [PMID 25857266]; RXRA (BioGRID) [PMID 35831314]; S100A4 (IntAct/BioGRID) [PMID 31980649]; S100A6 (BioGRID) [PMID 33961781]; SERPINB6 (BioGRID) [PMID 33961781].
RIPK1 interacts with SHARPIN (DIP) [PMID 23955153]; SLC25A5 (IntAct) [PMID 14743216]; SLC4A1AP (IntAct/BioGRID) [PMID 31980649]; SMAD3 (BioGRID) [PMID 35831314]; SNRPD1 (IntAct/BioGRID) [PMID 31980649]; SNRPD2 (IntAct/BioGRID) [PMID 31980649]; SQSTM1 (IntAct/BioGRID/HPRD) [PMID 10356400, 26416459, 32707033]; SRRM2 (IntAct/BioGRID) [PMID 31980649]; SUGT1 (IntAct/BioGRID) [PMID 32707033]; TAB1 (IntAct/BioGRID) [PMID 29955050, 32707033, 35831314]; TAB2 (BioGRID) [PMID 15327770, 16603398, 18299187, 29955050]; TAF4 (IntAct/BioGRID) [PMID 31980649]; TAX1BP1 (BioGRID/HPRD) [PMID 18246070, 19131965]; TBK1 (BioGRID) [PMID 30420664]; TGM5 (BioGRID) [PMID 33961781]; THRAP3 (IntAct/BioGRID) [PMID 31980649]; THSD4 (IntAct/BioGRID) [PMID 28514442, 33961781]; TICAM1 (BioGRID/HPRD) [PMID 15064760, 19734906, 25736436, 33052227]; TIMM50 (IntAct) [PMID 14743216]; TLR3 (BioGRID) [PMID 16115877, 27810922]; TNF (IntAct/DIP/BioGRID) [PMID 12753742, 12887920, 16603398, 20005846, 21331077, 21620750 and 26 more]; TNFAIP3 (BIND/IntAct/DIP/BioGRID/HPRD) [PMID 15258597, 18246070, 19060883, 19131965, 22585859, 29274253 and 2 more]; TNFRSF10A (HPRD) [PMID 9430227]; TNFRSF10B (BioGRID/HPRD) [PMID 9430227, 22585859, 32313199]; TNFRSF1A (IntAct/DIP/BioGRID/HPRD) [PMID 7538908, 8612133, 8985253, 10744744, 10755617, 11002422 and 47 more].
RIPK1 interacts with TNFRSF1B (BioGRID) [PMID 19287455]; TNFRSF25 (BioGRID) [PMID 21421854]; TNFSF10 (BioGRID) [PMID 19432816, 22585859]; TNIP2 (IntAct/BioGRID) [PMID 30561431]; TOP2A (IntAct/BioGRID) [PMID 32707033]; TP53 (IntAct) [PMID 25857266]; TPP2 (IntAct/BioGRID) [PMID 31980649]; TPRKB (BioGRID) [PMID 35831314]; TRADD (IntAct/DIP/BioGRID/HPRD) [PMID 8612133, 12887920, 16603398, 21724995, 23429285, 23955153 and 3 more]; TRAF1 (IntAct/BioGRID/HPRD) [PMID 8612133, 19287455, 25416956, 32296183]; TRAF2 (BIND/IntAct/DIP/BioGRID/HPRD) [PMID 8612133, 8702708, 9020361, 11181075, 11479302, 12887920 and 22 more]; TRAF3 (IntAct/BioGRID/HPRD) [PMID 8612133, 32296183]; TRAF5 (BioGRID/HPRD) [PMID 11479302, 29955050]; TRIM27 (BioGRID) [PMID 24144979]; TRIM28 (BioGRID) [PMID 34419074]; TRIM38 (IntAct/HPRD) [PMID 11854271]; TRIM67 (BioGRID) [PMID 36215168]; TRIM72 (BioGRID) [PMID 35711363]; TRPC4AP (BioGRID/HPRD) [PMID 14585990]; TUBA3C (IntAct) [PMID 14743216]; TUBA3D (IntAct) [PMID 14743216]; TUBB (IntAct) [PMID 14743216]; TUBB4A (IntAct) [PMID 14743216]; UBA52 (DIP) [PMID 20577214]; UBB (DIP) [PMID 20577214].
RIPK1 interacts with UBC (IntAct/DIP/BioGRID) [PMID 19060883, 20577214, 25423073, 25715336, 26017671]; UBE2D1 (IntAct) [PMID 21931591]; UBE2N (BioGRID) [PMID 18029035]; UBQLN2 (BioGRID) [PMID 33277362]; UBXN6 (BioGRID) [PMID 33961781]; USP1 (BioGRID) [PMID 29138248]; USP15 (BioGRID) [PMID 31903660]; USP2 (BioGRID) [PMID 22179575, 22659130]; USP20 (BioGRID) [PMID 30354204]; USP21 (BioGRID) [PMID 19910467, 34876703]; USP27X (BioGRID) [PMID 35044632]; USP4 (IntAct/BioGRID) [PMID 21331078, 23313255]; WDR48 (BioGRID) [PMID 29138248]; XAF1 (BioGRID) [PMID 27768232]; XIAP (IntAct/BioGRID) [PMID 21931591, 29955050]; XPO1 (BioGRID) [PMID 26673895]; YOD1 (BioGRID) [PMID 23827681]; ZBP1 (IntAct/BioGRID) [PMID 22817896, 36268590]; ZFAND5 (BIND/HPRD) [PMID 14754897]; ZFP91 (BioGRID) [PMID 35165513].
RIPK1 is in a complex with BIRC3 (CORUM) [PMID 20005846]; CASP8 (IntAct/CORUM) [PMID 14681455, 20038679, 22274400]; CHUK (CORUM) [PMID 20005846]; FADD (IntAct/CORUM) [PMID 14681455, 20038679, 22274400]; IKBKB (CORUM) [PMID 20005846]; IKBKG (CORUM) [PMID 20005846]; MAP3K7 (CORUM) [PMID 20005846]; RBCK1 (CORUM) [PMID 20005846]; RNF31 (CORUM) [PMID 20005846]; TAB1 (CORUM) [PMID 20005846]; TAB2 (CORUM) [PMID 20005846]; TNF (CORUM) [PMID 8612133, 20005846]; TNFRSF1A (CORUM) [PMID 8612133, 20005846]; TNIP1 (CORUM) [PMID 20005846]; TRADD (CORUM) [PMID 8612133, 16537970, 20005846]; TRAF2 (CORUM) [PMID 8612133, 20005846].